Organism: Macaca mulatta
Source: Gene Ontology annotations
Aspect: biological process
Evidence codes: IEA electronic annotation

Genes annotated directly (1):
- HAVCR2 (hepatitis A virus cellular receptor 2): involved in, IEA

GO term: negative regulation of granulocyte colony-stimulating factor production
Any process that stops, prevents, or reduces the frequency, rate, or extent of production of granulocyte colony stimulating factor.
Identifier: GO:0071656
Synonyms: negative regulation of colony stimulating factor 3 (granulocyte) production; negative regulation of CSF3 production; negative regulation of filgrastim production; negative regulation of G-CSF production; negative regulation of granulocyte colony stimulating factor production; negative regulation of lenograstim production
Parent terms: is a regulation of granulocyte colony-stimulating factor production; is a negative regulation of macrophage colony-stimulating factor production
Regulates: negatively regulates granulocyte colony-stimulating factor production
